PPP4R4 (Homo sapiens): relations recorded in MSigDB transcription factor motif sets

PPP4R4 has its expression controlled by MTF1; MYB; MYOD1; NFE2L2; NRF1; SP1.